Organism: Saccharomyces cerevisiae
Source: YeastEnrichr library GO Biological Process 2018
Set type: genes annotated to a Gene Ontology biological process

Genes (18):
DPB11, RFC2, MEC3, CSM3, CDC7, CHK1, GLC7, SLD2, MRC1, RAD24, DDC1, POL2, CCR4, DBF4, TOF1, ORC1, CDC6, SIR3

Gene list: DNA replication checkpoint (GO:0000076)
